Regulator: Sall4 (spalt like transcription factor 4)
Species: Mus musculus
Database: RegNetwork

Targets (58):
Actl6a Arid1a Bend3 Chd4 Ctbp2 Cxxc5 Dpf2 Esrrb Ewsr1 Fgf10 Foxe3 Gatad2a Gatad2b Grhl2 Hdac1 Hdac2 Hoxc4 Kif5a Klf5 L1td1 L3mbtl2 Mbd2 Mbd3 Mta1 Mta2
Mta3 Nacc1 Nanog Nr0b1 Nrbp1 Nsd2 Phactr2 Pou5f1 Pten Rbbp4 Rbbp7 Rnf2 Ruvbl2 Sall1 Sall2 Sall3 Set Smarca4 Smarcb1 Smarcc1 Smarcd1 Sox2 Stat3 Tbx5 Tfcp2
Tfcp2l1 Usp9x Vrtn Wdr5 Zbtb2 Zfp143 Zfp219 Zfp281
